Organism: Homo sapiens
Source: Harmonizome dataset DisGeNET Gene-Disease Associations
Set type: disease
Association: gene-disease associations curated from genetic association studies
Measurement: genetic association by data aggregation from genome-wide association and other genetic association studies

Genes (48):
- ACE (angiotensin I converting enzyme)
- ACHE (acetylcholinesterase (Yt blood group))
- BTNL2 (butyrophilin like 2)
- CACNA1D (calcium voltage-gated channel subunit alpha1 D)
- CALCR (calcitonin receptor)
- CALR (calreticulin)
- CAPG (capping actin protein, gelsolin like)
- CD46 (CD46 molecule)
- CLCA2 (chloride channel accessory 2)
- CXCL10 (C-X-C motif chemokine ligand 10)
- DES (desmin)
- EGR2 (early growth response 2)
- ELAVL1 (ELAV like RNA binding protein 1)
- EMD (emerin)
- GAL (galanin and GMAP prepropeptide)
- GLDN (gliomedin)
- HLA-DRB1 (major histocompatibility complex, class II, DR beta 1)
- KCNJ5 (potassium inwardly rectifying channel subfamily J member 5)
- LDB3 (LIM domain binding 3)
- LMNA (lamin A/C)
- MPZ (myelin protein zero)
- MT-CO1 (mitochondrially encoded cytochrome c oxidase I)
- MT-CO2 (mitochondrially encoded cytochrome c oxidase II)
- MT-CO3 (mitochondrially encoded cytochrome c oxidase III)
- MT-ND1 (mitochondrially encoded NADH dehydrogenase 1)
- MT-ND4 (mitochondrially encoded NADH dehydrogenase 4)
- MT-ND5 (mitochondrially encoded NADH dehydrogenase 5)
- MT-ND6 (mitochondrially encoded NADH dehydrogenase 6)
- MYBPC3 (myosin binding protein C3)
- MYOCD (myocardin)
- NKX2-5 (NK2 homeobox 5)
- PANX1 (pannexin 1)
- PEX7 (peroxisomal biogenesis factor 7)
- PHYH (phytanoyl-CoA 2-hydroxylase)
- PRKAG2 (protein kinase AMP-activated non-catalytic subunit gamma 2)
- REG1A (regenerating family member 1 alpha)
- RO60 (Ro60, Y RNA binding protein)
- SCN10A (sodium voltage-gated channel alpha subunit 10)
- SCN5A (sodium voltage-gated channel alpha subunit 5)
- SLC6A8 (solute carrier family 6 member 8)
- SNRNP70 (small nuclear ribonucleoprotein U1 subunit 70)
- TGFB1 (transforming growth factor beta 1)
- TLR7 (toll like receptor 7)
- TNF (tumor necrosis factor)
- TRIM21 (tripartite motif containing 21)
- TRPM4 (transient receptor potential cation channel subfamily M member 4)
- TRPM8 (transient receptor potential cation channel subfamily M member 8)
- TTR (transthyretin)

Gene set: Heart Block
Impaired conduction of cardiac impulse occurring anywhere along the conduction pathway. (Human Phenotype Ontology, HP_0012722)
Link: https://www.disgenet.org/browser/0/1/0/C0018794
